TE1
Homo sapiens, Harmonizome dataset CCLE Cell Line Gene Expression Profiles

A immortal human esophagus-derived cell line cell that has the characteristics: Human cell line derived from esophageal cancer. Squamous cell carcinoma. TKG0462(Deposited from Tohoku Univ.). (Cell Line Ontology, CLO_0051369)

Set type: cell line
Association: gene-cell line associations by differential expression of gene across cell lines
Measurement: gene expression by microarray

High expression (215):
DIAPH3 KLHL7 VAMP3 UBXN2A DYNC2H1 KRTAP3-1 VPS26A SF3B6 SNRPD3 HERPUD2 MAPK1 DCUN1D5 ARHGAP42 SUSD2 TRMT61B TIMM23 ATF3 FAM149B1 KPNA3 CENPA ESS2 CFAP300 THOC1 DFFA URGCP
DPY30 SNAP29 NDUFAF7 MRGBP DHX57 HACL1 PCSK6 AVPR2 RUFY2 ANXA7 TMEM123 PSMA7 NKIRAS1 YAP1 SLC1A3 RBKS ADK ANLN ECD DLEU1 GPRIN2 SPECC1L LHX5 UFD1 NUP42
FASTKD3 GPATCH11 TWSG1 BCL2L13 TMEM40 NADK2 USP14 BIRC2 CPA4 CRY1 KLF14 FABP3 HOXA1 KLRD1 H1-1 SAR1A DNAJB7 SLC39A1 SLC7A4 CBY1 DDX27 CENPI RANBP1 CABLES2 KIFBP
RADX CALM2 HADHB MORN2 CRKL OGDH SAMD8 THUMPD3 KCNS1 CCT5 ZNF597 FLJ41757 CCDC126 MCFD2 ACTL8 GPN1 KLHL22 CKAP2 PALS2 EGR4 TOR2A HPCAL4 DDT FAM220A CEP78
SUPT7L SWI5 SOX15 TRNT1 MIB2 ALX3 CPTP AFG3L2 PITRM1 DUSP1 CARD9 RTN4R MBNL2 ZGPAT LOC541472 TSLIG3A PPP4R1 RASAL2 RTL10 CHCHD1 SPECC1 MROH2A CDADC1 PURB MPHOSPH9
THAP7 LETM2 NR4A1 CDK13 PPA1 KCNG3 MICB THADA KBTBD2 CILP2 YIPF4 HERC4 NSUN2 CDK1 DDX56 MRPL40 ZFYVE9 CCDC6 CLCNKB NIT2 IER5 COL8A2 BORA H2BC8 TUFT1
ZNF326 METTL6 GABRD RALBP1 GFM1 KRT81 DGCR5 M1AP DR1 ATF7IP H2AC17 SLC4A1AP H3C1 FAM53A NBPF3 RYR1 HIVEP3 DGCR11 KLHL11 LHX4 KLK5 CSRNP1 CCDC71L RAE1 ILF2
ADAMTSL4 GUCD1 CTNNAL1 SLC19A3 SMARCB1 DYDC1 TAP2 MKRN2 NOP9 GATA5 LTB4R2 KL GPR20 MAN1A2 TENT5B TYMS NOL9 MTRR TAX1BP1 IL6 DPM1 DGCR2 TANGO2 TINAGL1 ASXL2
PUSL1 ABCD3 HEATR1 FAM241B GID8 SRPK3 ATPSCKMT CAMTA1 MIF COA1 MSH2 NRBF2 USP39 AMZ1 CEP126

Low expression (264):
AKAP17A, GATD1, MOB2, LINC02907, ZBED5, DEAF1, LOC100507353, ARFIP1, ASMTL, FHIP1B, C10orf71, YJU2B, LOC100506530, TRIM66, ZNF140, TCF25, CCR4, FNBP4, KAT6A, RAB4A, ADRA2A, THSD7B, MRGPRX3, LINC00189, PCGEM1,
PTDSS2, PHRF1, BET1L, EPHA3, ZNF136, ADRB3, DRICH1, LCE1B, SH2B1, SOX11, SCD, KCNF1, AP3M2, ZNF383, OGFOD1, B3GAT3, CES5A, TMEM223, SIAH3, UBXN1, NAP1L4, RNF183, TMEM179B, FAM89B, COPS7B,
IRF2, TYK2, ZNF24, S1PR2, LOC644656, CHRM3, ZNF414, FGF1, GP2, CELA2B, ING4, ZNF776, NSG2, ZNF397, KDM5A, RPL27A, NMT1, GLYATL1, RPRD1A, ATP11C, ZNF626, RPLP2, FAM24A, C11orf68, NOX5,
LOC100128840, ZNF420, TUT1, ATP10A, ANP32A-IT1, TBL1X, SLC22A7, MC1R, RPAP1, POPDC2, DNASE2B, EMC10, PLCL1, IZUMO2, MAP2K5, TAOK2, ADRA1A, FAM163A, ARHGAP20, GANAB, SPHAR, SRCAP, PCDHA9, CD226, LYVE1,
IPO7, AMFR, MRPL23, GPR61, ZNF25, TP53INP1, PLRG1, TOLLIP, GFOD2, AVIL, IKBKB, CD5, COPG1, PCDHB16, SMTNL1, PARPBP, NPDC1, BPIFB2, MTNR1A, TEKT1, CLEC1B, SLIT2-IT1, MBLAC1, DCAF16, ZNF268,
SH3BGRL, PKD2L1, LENG8, ATP1B4, GDF10, ARFIP2, CNPPD1, DHRSX, ZNF567, CXorf38, ANAPC13, BMP3, POLR2G, PUM1, ZNF571, ZNF148, LINC00515, PIK3CG, CTR9, TKFC, RRP8, ZNF248, PHF21A, TPO, NXPH2,
SCARNA2, SI, LOC100130700, MOBP, SYNDIG1L, BRD8, ZNF493, RNF170, C20orf96, HGSNAT, ZGLP1, CCNT2, CHID1, CD79A, FOXH1, FAM47A, FOXR2, ATXN2L, MAN2C1, GPM6B, CHRNA4, ZNF559, VWCE, LINC00158, COX18,
C2CD2L, TTC9C, LOC100131564, SGK2, CARD14, FAAP100, FCSK, BEND5, GSTA1, LINC01561, CPO, GAP43, AMT, LOC100506713, TMEM41B, GRIA1, MGC16025, ZNF33A, LOC151174, PIK3R1, RANBP10, ZNF337, MRPL17, ESRRG, CHRM4,
RMC1, RBM8A, ZNF688, GABRG2, TMEM80, SLC7A8, AP2A2, ZNF675, TSHZ1, DRD2, NECTIN3-AS1, ZNF282, ZNF585A, PTPN5, NLGN4Y, INTS5, SLC25A6, DENND4C, ITGA8, SMARCC2, TMEM220, CNTN1, CCDC59, IGFBP1, SYF2,
BPIFA1, CASP5, USP47, KRTAP4-3, TAPT1, PLA2G12B, LMOD1, SERF2, EIF4G2, FOXP1, JAML, KCNK4, ACOT12, KIF7, OR2M4, MOG, ZNF625, SIRPD, TXNDC15, LOC286437, UBE2R2, RAB24, ANKRD16, LOC100506319, TPT1-AS1,
PIN4, MTUS2, ZNF551, NR1H4, SMIM26, CFAP47, LOC100289230, TIMM10B, CNKSR3, IL16, TBC1D19, HHATL, TSSC4, ZNF580
